Organism: Drosophila melanogaster
Source: FlyEnrichr library GO Biological Process GeneRIF Predicted zscore
Set type: genes predicted for the term from their co-expression with genes already linked to it

Genes (36):
AGO2, Akap200, Akt, aop, BubR1, Cdc42, chic, cnk, cpb, CycY, drk, E2f1, emb, Ge-1, Iswi, Klp61F, koi, kuz, Map205, mei-41, Nup154, Nup214, Pak3, pav, Pi3K92E,
scra, SMC1, Spc105R, spi, sqd, Src42A, sti, Sym, trr, Vang, zfh1

Gene list: cytoskeletal anchoring at plasma membrane (GO:0007016)
